# Golgi to endosome transport (GO:0006895)

Organism: Saccharomyces cerevisiae
Source: YeastEnrichr library GO Biological Process 2018
Set type: genes annotated to a Gene Ontology biological process

Genes (18):
- CHC1 (clathrin heavy chain)
- DOP1 (Dop1p)
- ENT3 (Ent3p)
- ENT5 (Ent5p)
- GGA1 (ubiquitin-binding protein)
- GGA2 (phosphatidylinositol 4-phosphate-binding protein)
- MON2 (Mon2p)
- MUK1 (guanine nucleotide exchange factor MUK1)
- PEP3 (tethering complex subunit PEP3)
- PEP5 (tethering complex subunit PEP5)
- PEP7 (phosphatidylinositol-3-phosphate binding protein)
- SYS1 (Sys1p)
- VPS16 (tethering complex subunit VPS16)
- VPS21 (Rab family GTPase VPS21)
- VPS45 (Vps45p)
- VPS9 (guanine nucleotide exchange factor VPS9)
- YPT52 (Rab family GTPase YPT52)
- YPT53 (Rab family GTPase YPT53)
